Phenotype: lymphoid progenitor cell
Species: Danio rerio
Database: ZFIN single-gene phenotypes, by affected structure or process
Description: A progenitor cell restricted to the lymphoid lineage.
Identifier: ZFA:0009355
Synonyms: lymphoid progenitor cells
Parent terms: is a hematopoietic cell
Child terms with annotated genes: pro-T cell (9)
Aspect: zebrafish anatomy

Genes whose perturbation gives this phenotype (6):
- smarca5 (SNF2 related chromatin remodeling ATPase 5): (decreased distribution) smarca5<zko1049a/zko1049a> ZDB-PUB-200807-11
- rps14 (ribosomal protein S14): (decreased amount) rps14<zf3737/+> ZDB-PUB-210826-4
- ezh1 (enhancer of zeste 1 polycomb repressive complex 2 subunit): (increased amount) zdf8Tg/zdf8Tg + MO1-ezh1 ZDB-PUB-210622-27
- myb (MYB proto-oncogene, transcription factor): (decreased amount) myb<t25127/t25127> ZDB-PUB-100910-45
- mfap4.2 (microfibril associated protein 4, tandem duplicate 2): (decreased amount) mfap4.2<imb5/imb5> ZDB-PUB-200719-10
- nelfb (negative elongation factor complex member B): (decreased distribution) nelfb<zf3621/zf3621> (AB) ZDB-PUB-220413-14

Further genes annotated to more specific terms (8):
arpc1b, foxn1, il7r, jak1, jak3, rac2, stn1, zap70
